Organism: Homo sapiens
Source: MSigDB 2026.2.Hs, GO biological process

Members (23):
ADCY3, AGRP, BBS2, BBS4, CARTPT, FBN1, GDF15, GFRAL, GHRL, GHSR, GPR45, LEP, MC4R, MGRN1, MKKS, NENF, NPFF, NPY, POMC, PPARA, PRKCG, SPX, UCN

Gene set: GOBP_REGULATION_OF_RESPONSE_TO_FOOD
regulation of response to food
Exact source: GO:0032095
